Agfg1
Mus musculus, miEAA, miRTarBase mature

microRNAs (5):
- mmu-miR-19b-3p
- mmu-miR-9-5p
- mmu-miR-297a-5p
- mmu-miR-181a-5p
- mmu-miR-301b-3p
